# Flupentixol

Organism: Homo sapiens
Source: DSigDB
Evidence: ChEMBL activity

Targets (3):
- CBX1 (chromobox 1): Potency 35481.3 nM
- DRD1 (dopamine receptor D1): Potency 112.2 nM
- DRD2 (dopamine receptor D2)
